Phenotype: tendon cell
Species: Danio rerio
Database: ZFIN single-gene phenotypes, by affected structure or process
Identifier: ZFA:0009189
Synonyms: muscle attachment cell
Parent terms: is a cell
Aspect: zebrafish anatomy

Genes whose perturbation gives this phenotype (1):
- cacnb1 (calcium voltage-gated channel auxiliary subunit beta 1): (cell projection decreased length) cacnb1<ir1092/ir1092>; fb301Tg ZDB-PUB-181127-80; (decondensed) cacnb1<ir1092/ir1092>; fb301Tg ZDB-PUB-181127-80
